Organism: Macaca mulatta
Source: Gene Ontology annotations
Aspect: biological process
Evidence codes: IEA electronic annotation

Genes annotated directly (1):
- CNTNAP4 (contactin associated protein family member 4): involved in, IEA

Further genes annotated to more specific terms (3):
ARRB2 FLOT1 PMCH

GO term: regulation of synaptic transmission, dopaminergic
Any process that modulates the frequency, rate or extent of dopaminergic synaptic transmission, the process of communication from a neuron to another neuron across a synapse using the neurotransmitter dopamine.
Identifier: GO:0032225
Parent terms: is a modulation of chemical synaptic transmission
Regulates: regulates synaptic transmission, dopaminergic
Child terms with annotated genes: positive regulation of synaptic transmission, dopaminergic (2); negative regulation of synaptic transmission, dopaminergic (1)
